microRNA: hsa-miR-92b-3p (part 1 of 3)
Species: Homo sapiens
Database: DIANA-TarBase v9

Targets supported by CLASH, Chimeric fragments, HITS-CLIP, PAR-CLIP, qCLASH (1):
PCMTD1

Targets supported by CLASH, HITS-CLIP (4):
- LYST (lysosomal trafficking regulator)
- GSTM3 (glutathione S-transferase mu 3)
- THAP10 (THAP domain containing 10)
- MRPS23 (mitochondrial ribosomal protein S23)

Targets supported by CLASH, HITS-CLIP, PAR-CLIP (2):
- ARID1B (AT-rich interaction domain 1B)
- NPM1 (nucleophosmin 1)

Targets supported by CLASH, PAR-CLIP (1):
SCAF1

Targets supported by Chimeric fragments (2):
- MARCHF9 (membrane associated ring-CH-type finger 9)
- ELL3 (elongation factor for RNA polymerase II 3)

Targets supported by Chimeric fragments, HITS-CLIP (4):
- PTP4A1 (protein tyrosine phosphatase 4A1)
- RFX1 (regulatory factor X1)
- ABI2 (abl interactor 2)
- PAX3 (paired box 3)

Targets supported by Chimeric fragments, HITS-CLIP, PAR-CLIP (11):
- SYDE2 (synapse defective Rho GTPase homolog 2)
- CAND1 (cullin associated and neddylation dissociated 1)
- NAP1L1 (nucleosome assembly protein 1 like 1)
- OBI1 (ORC ubiquitin ligase 1)
- FYN (FYN proto-oncogene, Src family tyrosine kinase)
- GLO1 (glyoxalase I)
- KPNA5 (karyopherin subunit alpha 5)
- DENND6A (DENN domain containing 6A)
- FBXO28 (F-box protein 28)
- ITPRID2 (ITPR interacting domain containing 2)
- FAR1 (fatty acyl-CoA reductase 1)

Targets supported by Chimeric fragments, HITS-CLIP, PAR-CLIP, qCLASH (4):
- DDX3X (DEAD-box helicase 3 X-linked)
- WDR26 (WD repeat domain 26)
- HNRNPA1 (heterogeneous nuclear ribonucleoprotein A1)
- MDM2 (MDM2 proto-oncogene)

Targets supported by Chimeric fragments, PAR-CLIP (3):
CHEK1, MFN2, RPL30

Targets supported by HITS-CLIP (4107):
CD200R1, CCDC85A, APH1B, CNPY2, GPR137B, SLTM, IMMP1L, TTLL7, DIP2B, HACD2, PTPRB, DSCAML1, MOGS, LRRN3, PNPT1, ZNF337, SACK1B, ATP5MF-PTCD1, ABCC5, GABRB1, PRKCH, SCCPDH, MYLK, DCAF12L2, OCLN,
SPOP, SLC16A2, MVB12B, CTSL, RAB9A, ELAVL3, OSBPL1A, BRD10, CHSY3, OTUB1, EPGN, TRAPPC6A, GBX2, TCEAL4, YPEL2, ZFR, PTBP2, MCUR1, NSMCE1, TMTC1, C2CD4C, H3C10, RNFT2, RALGAPB, TPP2,
FMOD, PADI2, PRORP, RNF180, KIAA0408, SYNPO2L, ERCC1, ODR4, TRIM24, PAK1, ADGRA3, ZNF256, ENGASE, PPP3CA, RASAL2, PDZD2, NEURL1B, PDZD4, RBM17, TTLL5, MCF2, KANK1, PGM5, PRRC2B, THOC1,
EBAG9, ZNF34, CTBS, RELCH, MEIS1, ENSG00000288914, ZNF578, ZRSR2, POLR2D, SMARCAD1, FAM204A, HMGXB3, ZNF808, APOOL, RWDD2A, MON1B, CORO1B, ZNF200, DGAT1, KCNH1, DGKD, GOLGA7, CAMKMT, EPHX2, ENOX1,
GREM1, GNB5, GAB2, ZNF592, ANO8, SPRYD3, PHF1, COMMD7, ERLIN1, ZNF280C, TYRO3, LDB1, ARG2, CORO2B, ITFG1, CDON, CHCHD4, ATP11C, MYRF, RALY, RSPH3, MIGA1, ZNF280D, NACAD, INA,
KIF18A, AK4, NUAK2, BTBD6, ENSG00000288640, ZMAT4, KCNA6, EMC8, CCDC87, ETFB, TESK2, LONRF2, AMOT, TM4SF1, COMMD9, CORO1A, VMA22, GOLGA8N, C9orf72, SENP3-EIF4A1, PLBD1, FBXO22, STUM, MPDZ, POMP,
PAPPA, DGCR8, ZMYM5, RAD51D, MAPKAP1, WDPCP, MAP3K12, PCDHGA10, ENSG00000285542, TMEM263, AGPAT1, LRRC47, PRKCZ, HS6ST3, NRXN2, UBE2B, ABTB2, GPRASP3, PHACTR1, GABBR1, PCDHGB3, COLEC12, DOK5, TCF7L1, SLIT2,
PROX1, RNF10, ADCY1, DTNA, TGFBR2, EME2, ARSK, LAMA5, TAPT1, ASB13, CDK5RAP1, ACTR2, ALKAL2, CDKN2D, GZF1, TADA2A, MGAT2, TAF4, FBXO38, APOE, SDR39U1, XRCC2, CBFA2T3, KDM4C, ATF7-NPFF,
SIX4, FASTKD2, COX7B, TDG, TDRKH, OAT, ZNF106, PRKCB, PGM2L1, CLTB, CEP170B, MTCH2, ANXA6, PPP1R3C, CHST1, WNT2B, MBNL3, VSIG10L, ZBTB21, RAB11B, SNX30, MCTP1, TRIM59-IFT80, COX15, IMPA1,
ABCC4, MTFR2, DIXDC1, PPIG, RASD1, SPHKAP, QNG1, CAMK2D, EIF2S3, STK38L, REEP1, GGA3, H4C6, SFT2D3, TBX15, SVEP1, ARSJ, CSRP2, XTBD1, CINP, CEP97, ZNF665, MTRF1, MGAT4A, DNM3,
PPP1R1B, LRIG2, METTL5, SLC24A2, FAM217B, SMIM26, PRDM8, RBMS3, GSG1L, FURIN, CAMLG, CASKIN1, SCRN3, ALDH7A1, FOXJ2, NR4A3, TACC1, TRIL, FOXO3B, GABRG2, MDGA1, SRP54, HTT, CEP104, MZT1,
ZFHX2, CEP126, PLSCR4, JAK2, SLC25A4, ENSG00000289503, KALRN, AQR, GTF2E1, RTN4RL1, ARHGAP11A-SCG5, HAUS3, CX3CR1, FAM171A1, PCSK7, CSRNP3, RTKN, C5, ZNF180, CCNE2, GPT2, SCAND1, TMX4, PRKAG2, IFT80,
GLIS3, PNO1, DGKB, MACO1, SETDB1, PCDH11Y, DCK, ZSCAN30, FRY, TLCD4, NUP210, SLC22A15, SLC25A10, DYNC1LI2, FUT8, LIPH, C2orf68, CACNA1B, DMWD, HECA, ZNF562, MAP1LC3B, OGDHL, GPSM2, PEG3,
RBCK1, TRIM62, MAST2, PCK1, ZNF331, TRMT11, PRPSAP2, ZNF804A, LIF, AK1, ARMC5, CDK5RAP2, SH3BP2, SFMBT1, NDUFS1, ENSG00000283321, TRIP12, CAPRIN2, STARD9, PIK3CB, NDUFAF6, CSTF2, FREM2, TMEM168, MLH3,
PPP1R21, ENSG00000283208, FBXL17, ITGA11, FUBP1, MARK3, ELP2, APC2, MFAP4, CCNO, CXCL14, GABRB2, KIAA1549L, SYNDIG1, KCTD10, NTN4, TXNDC17, SIX1, PGAM4, GPM6A, DRC4, ASCC1, ENSG00000289360, TTC19, DOK6,
GARNL3, NUP188, CDH7, CGNL1, GPSM1, DOCK3, WDR45, PSMA5, SLC6A6, CCNC, ARSI, SLC2A3, ENSG00000266086, GLDN, RAP1B, BSN, UBE2H, DENND5B, CDKL2, ATP7A, ANKMY2, ZBTB8B, PDE7A, NBDY, HCFC2,
BIVM-ERCC5, ATG12, CGREF1, ENSG00000256206, CHMP1B, SEPTIN4, NRXN1, TMEM63A, ARPIN, SUPV3L1, NINL, STRAP, MKX, TOP3A, SLC16A13, ZNF230, MBLAC2, SOWAHC, GSTCD, RPGRIP1L, CALU, VPS36, TOPBP1, GCC2, TRIM44,
PTPRM, MED14, KIF20B, TIMP2, MAN2B2, TECPR1, ENSG00000255330, RBM28, LMLN, PAIP2B, MOB4, RABL3, LDB2, KCNQ3, BMP2K, POLR3A, GPHRB, TMEM276-ZFTRAF1, UPF3B, SLC45A4, C15orf61, UPF2, RAI1, DENND4A, TIPARP,
SMARCA2, TDP2, ACBD5, GPC1, SPECC1L-ADORA2A, ZNF880, DNAJA4, LAMTOR3, FGA, STC1, SRL, RASEF, RWDD4, MCOLN1, DAP3, PTPRO, SEC24D, SYT5, PBXIP1, CLEC14A, PCDHGB7, ONECUT1, HADHA, GPM6B, NEUROD6,
SLC9A3, NDFIP2, POC1B, ZKSCAN4, ZNF266, ABR, ENSG00000258465, PLCL1, MTFP1, PELI3, CRISPLD2, ENSG00000274944, PLD6, CPEB1, DDX20, ARMC6, ATP11A, KCNK10, ABCB7, CLIP2, LSM11, PGAP6, PIANP, ENSG00000288564, CAPZA1,
HEATR5B, CCDC170, GPR37, FDX1, THOC2, EMC1, HOMER1, GBF1, ADI1, ENSG00000265118, IFT172, XPNPEP3, LIG4, ELOVL7, NEDD4L, RIMS2, RMND1, ENSG00000250644, TMEM167A, ERO1B, DNAJC11, OSGEP, INTS2, HECW1, COMMD3-BMI1,
ZNF280B, SAMD8, TARS1, TMEM167B, CHRM3, MMACHC, BCAR3, TMEM144, ARID4B, TRIM39, OPRL1, TRPC1, DDX56, DLC1, PREX2, PDGFRA, PDLIM5, ATP7B, LMO2, RIC8B, CREG2, TRPC7, SNRNP40, PTCHD4, GIGYF2,
TMUB2, ENSG00000285708, LSM7, OSBPL5, RUNDC3B, CTSZ, TRIM45, EVI2A, GNAI1, RBBP4, COG5, CLVS2, C2orf72, STK33, GGPS1, ADGRG1, MRPL47, PNPLA6, HROB, SAP30L, MARCKSL1, BRIP1, CCNA2, CYP4X1, NPAS2,
ENSG00000250349, SPG7, RLIM, HS3ST1, PCDHA7, COMMD10, NTRK3, CREBRF, EXD2, KIT, PHKG2, COPB2, NMT2, FGFR2, ZNF493, COL15A1, UBXN7, HNRNPCL2, SLC25A26, HMGN4, ENSG00000258529, HECW2, TAF3, TOLLIP, KBTBD12,
ACP3, ARPIN-AP3S2, DNAJC5, RGS5, ACSL6, WASF3, AP5M1, COA7, CDO1, OOSP1, MGAT3, PIK3R1, NCAM1, NFYC, RTCA, POLR2C, SMOC1, NR6A1, CLEC16A, FOLR1, STOML1, CLSTN3, PLEKHA6, TRIM26, LONRF1,
BRPF3, GAMT, PDSS1, NDST3, ARPP21, FAM153A, EPN2, CENPK, OCIAD1, ERBIN, SCN3A, MAML2, IL13RA1, SLC36A1, PSMD9, ENSG00000256349, RNF125, COMMD5, BNIP3L, ZNF510, MCM9, MYO1E, CFAP47, FDX2, BARX2,
B4GALT4, PLXDC2, AMPH, GIN1, ERG28, ZNF780B, NEXMIF, LRRC40, ETV1, DENND4C, S1PR2, INPP5A, CRISPLD1, NXF1, YLPM1, AKAP6, HDGFL3, ST3GAL2, CLSTN2, COL6A2, KCTD16, ZNF667, NFXL1, NUDT4, PCDHGB6,
NAP1L2, SMC5, ENSG00000167807, NRSN2, C11orf87, PLPP4, ERMN, FAXC, PROKR2, LRRC4B, TEKT3, OTULINL, SLITRK1, PLA2G4A, DPP10, NYAP2, CFP, TIMM10B, TNS3, ATAD2B, KIAA0319L, ABT1, TMED3, ENSG00000289720, FUT4,
CD47, ABCC9, SNPH, CAT, GGCT, ITM2C, MYRIP, CLCN4, HEATR3, EIF2AK4, STARD4, MEX3B, PRDM10, LUC7L3, MED23, SCAF8, CEP290, TATDN3, CNTN3, ENSG00000256646, EXOSC10, FUCA1, RFC2, LPAR4, LAMA3,
CADM2, PCDHGA8, SCN3B, RPRD1A, GREB1, TRIM22, ERICH3, NKRF, SCRT1, HECTD4, CHST2, ENSG00000273259, UCHL3, ZNF584, FOXF2, ACBD7, RFXAP, C2CD3, MPZL2, UQCRHL, AIFM1, PARP4, IKZF5, CYCS, MN1,
KLHL3, SLC25A24, B3GALT1, ZNF32, BRD3OS, SERAC1, MBNL2, PGM1, PWWP3B, FGL2, PGM3, ENSG00000285942, PTPRA, RAI14, HABP4, NLGN3, ENSG00000258677, GNE, FBXO42, TMOD2, PCDHA4, COX11, ZNF521, NOMO2, TNR,
CDKAL1, IFIT1, CHST11, PNPLA2, WDR3, BEX5, XRN2, TRAPPC9, DCBLD2, KDM5A, PHF8, THEMIS, TMEM196, PROCR, RNF2, HSPA1A, USP20, PCDHA12, ENSG00000284969, ENSG00000188223, PDHA1, MTNAP1, SPOPL, CYBB, SCML1,
ENPP5, SCAF4, PPP2R2A, ETNK1, PRUNE2, NEMP1, NCAM2, NUP37, MARVELD2, LRP12, FRMD4A, SNX27, ABCA3, PDCD7, UROS, C3orf80, SP4, CAPS2, XKR7, KCNA3, LIMS1, ABCA5, SGMS1, LTBP4, RPS10-NUDT3,
ENSG00000287694, SFMBT2, ZBTB18, PELI2, YKT6, THADA, DERL2, KCTD6, SAP130, DPH7, ATP5MK, RSPO2, PLXNB1, GALNT10, ZNF594, RCL1, PLAGL2, ZNF813, EVX2, PYCR2, ENSG00000284820, DCX, ELOVL6, GNAI3, IGFBPL1,
CNTN2, SERPINB2, RASA3, NR2E1, STEAP1, KLHL27, PTPN21, ZNF860, SGK1, SYDE1, MANBA, H2AC6, DNAI4, LILRB5, ADAMTS4, TENM2, DDX54, MARCHF3, MAN1C1, C17orf58, GSDME, CDH2, GNB4, NLRP2, PDGFC,
LARS2, IMP3, ABHD3, RAVER2, FAM174A, ATP2B3, SPOUT1, RHOB, BIRC2, LIN7C, HIF3A, GAS7, CACNB4, ARHGEF11, EPB41L5, GAS1, ALDH4A1, GOLM2, EIF2AK1, SUV39H1, THAP12, DDX6, PSMG2, LCORL, MAPK1,
NSMAF, UQCRC2, ZBTB16, CRIP1, ZNF524, ZNF385D, LAMP5, ZFP28, CYB5A, CEP15, TMEM278, DNAJC12, YRDC, PIEZO2, GALNT1, CAMK1G, CBX2, NAA30, ADH5, DDX50, FAM20B, CDH18, FASTKD1, CEP170, THUMPD3,
PCDHGA1, STYK1, SLC6A1, EIF4EBP2, ADRA2A, TAFA2, STK39, HSD17B7, MYH15, DAAM1, RAB39B, MINDY1, RTTN, CMTM4, RNF44, SALL1, GOLGA8S, EIF2AK3, MTM1, KDM5C, H2BC5, NOC2L, GPR158, SEC23A, OGFR,
ZBED11, ZFYVE9, DNAJC10, LRFN5, CEP128, ZNF609, SLIT3, KEAP1, UBE2G2, EPC2, LNPK, WDCP, ENSG00000285897, MASTL, ADAMTS5, LIPT1, CLIC2, CS, LRRC4C, DDX5, KIAA0040, ANAPC7, NR4A2, RBM4B, ZNF558,
PDF, FCHO2, PCDHGA11, TMEM121B, PYURF, BPHL, ERP44, MAPK6, ASB3, HMGN3, SPG11, LARGE1, CCP110, ERBB3, ZNF671, ZNF674, PPA1, WDFY2, CABIN1, MAP2, VWF, RAB31, TAC1, C3, UBFD1,
PTGR2, ATP5F1E, SMIM30, NELL2, SEMA3D, AP1B1, EPB41L4A, HACE1, GRM8, CHL1, RASL11B, TPP1, NUB1, IRF9, PLB1, ZCCHC7, TMEM178A, DYNLL1, RNF43, RUFY1, OR3A2, ADAMTS9, PPP4R3B, DCN, SMIM19,
TRAPPC8, BRD3, PTK7, NAP1L3, SRSF12, ZNF557, UBE2V2, ARL13B, ENSG00000283228, TCEAL7, PCDHGA9, SPART, RC3H1, ERGIC3, PHLPP1, KIAA1549, SLC29A1, DDX25, PACSIN1, DNAJB5, ALPL, ZNF407, ENSG00000285505, OLA1, TFF1,
MAPK8IP3, DPY19L1, PRELID1, PYGO1, ZNF502, DDX1, TRPC5, ACO1, NRK, PTPN12, STX2, PPFIBP2, FEZ1, FEZ2, ARNT2, SERPINA3, ALKBH8, TIAM1, AUH, SLC1A3, CARM1, TPGS2, FH, MLLT3, CD163,
RFTN2, TSC1, ATP9B, COBLL1, ENSG00000259753, CDK2AP1, GIT1, APBA2, ATRNL1, PLIN2, INHBB, PTPRD, DNER, RNF145, WDR44, RGS8, VSIG10, PDGFD, RYR3, DCHS1, ENSG00000285854, TMEM143, ZNRF1, HTR2A, KCNC2,
PCDH17, SLC25A20, ZNF26, ZC3H11B, PPM1H, ZSWIM6, SULT4A1, CNTN5, ISOC1, UNC13A, MSMO1, MED28, ENSG00000286905, TANGO6, KANSL1L, GIMAP2, TUBGCP5, CDC42EP2, ADSS1, ZFAND5, RASGRP3, SAV1, TPX2, NCKIPSD, ARAP1,
DIAPH2, ENSG00000241489, SCAMP4, BRK1, ENSG00000255508, CNOT9, ZNF286A, ZNF616, CDKN1C, RAPGEF3, SPECC1, ENSG00000258790, RAB26, LILRA6, SUSD2, CCDC66, NR1D1, NUP133, SEPHS2, SAMHD1, GPR26, ALK, IFT81, SCYL2, SPTBN4,
NEUROG2, PCDHB13, TBC1D15, GIGYF1, TMEM181, TMEM120B, RB1CC1, ZNF326, CROT, SCN1B, ABHD18, VPS39, CHMP4C, SMIM5, WDR11, FANCD2, RAP1A, EIF5B, CD63, TRIM3, GPR37L1, THAP11, LIG3, NWD2, RNF166,
SSX2IP, COL6A3, ATP13A2, CEP295, MRPL57, WIPF3, DNAH6, MTMR7, ZNF516, NFKBIZ, CNR1, SLC22A3, CHUK, ENSG00000285982, SKA2, TAS2R46, AIRIM, ADORA2B, PPIC, WNT10B, NNT, MAP2K1, CDADC1, PRKRA, SLC35B4,
TAGLN3, THNSL1, ENSG00000285238, RNF113A, SLC44A1, ARHGAP26, ACAT1, MECOM, NADSYN1, LRP1B, SNTG1, QPCT, CLASP1, BORCS7-ASMT, SERTAD4, C1orf21, SUPT3H, RBM38, CBX3, MDGA2, INO80E, ZNF608, APOB, KIF13B, ENSG00000289724,
COL27A1, CST3, XIAP, OBSCN, HAT1, ENSG00000282278, ENSG00000285330, ATP6V1C1, PHYHIPL, ANK1, TDRD7, LAMA4, UBE2V1, SLC16A9, RER1, TRAK2, ACACB, PCDH11X, LRRTM3, CENPP, ZSCAN29, BMAL1, TTPAL, ENSG00000254673, FCF1,
NBEA, TRIM46, IFT70B, LPCAT2, TTC3, PLCD1, ST7, RALGDS, B3GALNT1, CTSF, DHX9, STAM2, MYO5C, ZNF710, DARS2, ACVR2B, STX5, RBMXL1, CUL3, TMEM170A, SAT1, TNS2, PRRX1, ATP8A2, SDC2,
ZPR1, REXO5, B3GAT1, ZNF251, HMGCS2, PCDHA5, ZDHHC18, HECTD2, FKTN, HPCAL4, ABCB6, IGFLR1, ABCA8, FGF14, C6orf89, SUGT1, PRKG1, UTRN, RGS4, GAPVD1, RASGRF1, BACH2, ENSG00000288258, PCDHGA5, GNAZ,
TOR4A, LSG1, WDR59, ENSG00000256861, DNAJB14, ENSG00000266997, CTBP2, PTGES3, MYH14, SECISBP2, TNC, LPAR1, TMEM54, ZNF436, LRRC59, RGS7BP, ENSG00000271741, KYNU, LONP2, FAM13B, PTPRU, PMS1, TEDC1, SLC25A40, DYNC1I2,
INPP4A, GPIHBP1, ENSG00000268173, TNS1, IGLON5, XRCC6, PPP1R3E, GLIPR2, BRCA2, ARPC5L, ZFP14, SENP1, RABGAP1, RASSF2, ERP29, PITPNB, UNC79, ANXA11, ATP6V0A4, PCDHA3, MINDY3, LIN52, FSD1L, MPP3, RANGAP1,
USP25, CTNNA2, IRF2BP2, ACOT13, KLHL32, ZFYVE16, MPHOSPH9, SLC35C1, DCTN5, SCFD1, TRIM39-RPP21, ATP1A2, PCSK2, SIRT4, ABCB1, SMAP1, SLC30A9, NVL, DMRTA2, MPPED2, ZNF329, SVOP, COL4A2, KATNBL1, ARSD,
TTC8, KCNK1, ENSG00000288674, MTHFD2L, TMEM120A, ANO3, NOS1, HIF1AN, RASA2, GALNT14, IRAG1, KLHL20, CDH10, SNURF, HSPA2, ARHGEF40, METTL14, COQ6, ZNF277, FIG4, ETS1, SCRG1, IQGAP1, KCNS1, ULK2,
AKAP9, POM121, CSNK2B, ENSG00000289027, CCDC91, ENC1, SIMC1, ZDHHC2, ZNF174, TRAPPC3, HERPUD1, ZC3H7B, TIMM50, USP48, TMEM87B, NTRK2, FMO2, ERCC5, COL8A1, SPIN4, PPFIA2, NET1, ZFP2, PIGBOS1, GULP1,
SLC35F3, MCM3AP, E4F1, CRLF3, PLA2G12A, IQCJ-SCHIP1, ZGRF1, VWA5B2, BMPR2, PPP4R4, SPRED2, CYRIA, DCLK1, LARS1, TFB2M, RAB6C, VPS13B, EIF4E3, NIPAL2, DNHD1, ASB1, SLC25A44, KIF3A, DECR1, EPHX4,
PCDHB15, TRDMT1, WIZ, TMEM164, EBF3, SPAG1, MAP9, VAMP3, ATM, USP24, FKBP3, SUCLG2, PLXNA1, GRM7, ZNF662, ZDHHC23, PCDHGA6, EXTL3, GRID2, SYNJ2, LRCH2, RAB40B, UBA2, ZNF234, PPOX,
SLCO1A2, ZDHHC14, PPM1L, TOR1B, LYSMD2, GRM5, MAMLD1, OSBPL2, LRRC10B, MYH11, ATAD5, TMEM126B, ZNF99, GMPS, ZNF684, DIP2C, PAPSS1, PIK3R3, SNX2, ZFYVE1, APIP, SHPRH, GNG11, PTPN13, GRM1,
GLCE, PRXL2A, APLF, GDAP2, OLFM3, IBSP, LIX1L, DVL2, EHD4, STXBP3, LARP4, AKAIN1, PLAT, GSN, DNAJC2, MCFD2, MAT2B, KARS1, ENSG00000269590, CBR3, CYP1B1, LINGO2, ENSG00000255663, NEGR1, ENSG00000125695,
FNDC5, HCN1, NAP1L5, WWP1, IQSEC2, EIF4G3, PCDHGA3, RNF5, RBM14-RBM4, KCNJ8, RET, EFEMP1, CIRSR, SGCB, ADGRE5, PDK4, MAP3K20, PWWP3A, CTSS, SQLE, FAM91A1, DIRAS3, RNASEH1, EIF2A, AMER1,
NOTCH3, MON2, BTBD9, CAMK4, HSPA13, LRP1, PAPOLG, PINX1, ADAM19, ST18, INPP5B, MTCL1, ADARB2, NRDC, VIP, DNAJC6, TRPV2, ARL6IP6, NCOA7, MFN1, CASTOR2, ZCWPW2, CACNG2, CRLS1, FAM219B,
ZBTB24, TMCC3, GATA2, SATB1, PKNOX2, ZNF569, GEMIN4, MSRB2, ZNF624, RRAGD, VSTM4, ST3GAL5, CNTNAP5, ZNF488, MEMO1, ATP5MJ, GOPC, SIM2, MRPL23, ORC6, NALF1, TNFAIP6, FLII, NOVA2, LRRFIP2,
DUSP8, RBM18, PCDHGB1, KLHDC8B, ALDH6A1, WNK3, MED12L, SLC35H1, USP35, GABRA2, BEND6, GRK3, C7orf25, ENSG00000258539, SCP2, MAPT, GPR84, EML5, TMEM47, FST, PEX3, FRMPD3, RALGAPA2, PPA2, MARVELD3,
ENSG00000284461, TMEM169, DNAAF11, ENSG00000288637, INPPL1, CACNB1, KLHDC2, DOCK1, PGGT1B, L1CAM, ENSG00000285000, XRN1, TGFBR3, TMEM128, LHFPL3, ATF7, PCDHGB2, PEX14, CDYL, GRIK4, GET1-SH3BGR, MAD2L1BP, GAS2L3, LY86, PCDHGA12,
DOCK2, PLA2R1, SLC2A13, AKAP7, ASDURF, NUDCD2, TBC1D10A, DNAH7, LLGL1, ZNF141, DDX19B, RXYLT1, TEC, BTNL9, EML2, NBEAL1, TBC1D12, GNL3, TDRD1, ENTREP2, EGFL7, ATP6V0C, IFI27, PDCD2, CLASP2,
MAP2K5, CAMK2A, ATF6, NEMF, KIAA0319, MAN2C1, KBTBD3, RIOX2, PGAP1, DMAP1, BDNF, MOBP, DYNC1LI1, BTN2A1, STIM1, PLXND1, PCDHA8, STX3, ATL1, VTA1, IRF2BP1, PEDS1-UBE2V1, SUSD1, RSPRY1, NXPE3,
FAM89B, LMBRD1, PIH1D1, NUDT16, RPS16, MED12, ANKRD52, SV2B, GON7, OPRK1, SH3GL3, PGP, FOXO1, CFAP43, LSM8, PHKA2, ZNF512B, MPO, OPCML, MARS2, CERT1, STK16, LGALSL, KATNIP, CNTNAP1,
NECAB1, ARMC9, LRP5, ST7L, SPEF2, TVP23C, SLC6A17, RNF144B, RAP1GDS1, CAMSAP1, KDM4B, NDUFA9, CNTLN, MAFK, KIF26A, TFPI, MMS22L, RTN1, UTP25, ATP5MC3, ARHGEF38, BTBD3, PATJ, PSMC6, PLEKHA7,
F2RL1, CPQ, GLRA3, PCDHGA4, SRSF8, RNF152, USP49, GRIA1, CAV1, MCM5, SCN2A, EPHA7, DOCK6, ZNF223, PSAT1, MMUT, CARMIL1, PCDHGC4, ZNF211, UBE3D, OGFRL1, EDARADD, DCAF16, PHF3, ESF1,
EEF1AKMT2, CDS1, CYBRD1, TTI1, GPAT3, CCDC175, CNN3, ENSG00000285253, NUDT2, UBR3, BHLHE41, ANKRD42, RIGI, RIMS1, ACVRL1, PXDC1, COL6A1, C5orf22, CEP57, NT5C3A, KCNIP4, ZNF430, ITGAE, RPF2, ABCA2,
ZNF143, TLE3, DPY19L3, TRIB2, DPYD, GNAL, STAMBPL1, CARNMT1, GPN1, TIMCC, GNG4, H2AZ2, PTCHD1, ZNF260, NCKAP5, GNB1, IGFBP7, PRKACB, HNRNPUL2-BSCL2, UIMC1, ATP2B1, NRBF2, LIFR, YEATS4, ZNF513,
SHB, ZNF484, SPATS2, KIAA1217, C2CD2L, RBM14, SMARCB1, EPHA5, HARS2, GSPT2, CTNND2, TMEM35A, TPMT, PI15, CPLX2, APPBP2, PRMT2IP, MAGED4B, TRUB2, ATG4B, GPR139, VCAM1, ACSL5, SNCA, RBFOX1,
KCNA1, TNPO2, BTRC, ENSG00000264187, ELAC2, REPS2, PCYOX1, PRDM5, THAP4, BTN3A1, MED30, SACK1H, EPHA6, SLITRK4, KHDRBS3, RUFY2, STAC2, CACNG4, LRRC45, CDIPT, THTPA, ZNF451, SLC4A10, NIPA1, FAM120C,
NMRK1, SLC25A27, ZNF530, VPS13D, TNFRSF11B, SEC14L5, ANGPTL1, BIN3, MAGEF1, MTHFD1, SOSTDC1, ENKUR, TTC7B, HDAC4, HMOX2, CERCAM, DDA1, ZNF696, STARD8, ENSG00000250264, PECAM1, RASD2, SYN2, ARFGAP2, SRD5A3,
TBC1D4, PPP6R2, FRMD5, SFXN2, CDC37L1, DHPS, PHC2, PIWIL2, SZT2, ZBTB44, RHOBTB1, FILIP1, ZCCHC2, ZNF639, BRINP1, MEIS2, ZNF839, ZNF883, FLRT3, ENSG00000261915, PSMD11, QRSL1, KRIT1, SRSF4, UNC13C,
DIP2A, EEF1E1-BLOC1S5, ERCC6L2, BCL2, RARB, CPSF3, MYG1, PLPPR5, FZD7, GALNT16, UNC5D, KHDC1, TMEM170B, TMX2-CTNND1, LUZP2, ZC3H15, UBR2, SOWAHA, RRAS2, NFASC, GRIN2A, TAF9B, FZD10, PCDHGB5, ZNF318,
ADCYAP1R1, CBX1, LARP7, TCEA1, SGCG, PGS1, SLC2A12, MBD2, SH3RF3, NTSR1, FMC1-LUC7L2, MTA3, PCDHA10, MTCL3, ROCK1, HNRNPA3, NOL8, RIC3, MAS1, SKP2, FLCN, MAN2A2, GRIN2B, DARS1, SECISBP2L,
URB1, UCHL5, BRD8, ZWILCH, RNF20, NPHP3-ACAD11, MPC1, PCDHGA2, CDYL2, HRH1, BCDIN3D, NRCAM, LOC128031833, SLC8A2, FOCAD, EXOSC3, CHD1, MCTS1, PLA2G6, ZNF226, PKP4, MTMR11, SLC25A13, GCN1, GNG12,
SCG3, TSPAN12, CHST12, ENOX2, TRANK1, CYTH2, GUF1, SCRN1, LNX2, MIS18BP1, PTK2, WDR17, CTPS2, HLF, KPNA3, PLEKHF2, ARPC3, ENDOD1, ILDR2, ZNF738, TSPAN2, ENSG00000281938, UBLCP1, RESF1, FUT9,
FBXL18, WDR54, HSD17B6, TMEM209, PRICKLE2, TRPV4, MICU3, SPTB, CAMK1D, IPO11, ZMYM6, MTHFSD, CORT, DPY19L2, PITHD1, SLC26A11, FIP1L1, MSTN, DYRK4, NMD3, HMGCLL1, RGL2, FILIP1L, KANSL1, BCAR1,
DNMT3A, GPS2, ANGPT2, SIRPA, PKIA, PELP1, TMEM43, SLX4IP, RGMB, TCEA3, SELPLG, VPS37C, BTC, ENSG00000257390, ENTPD3, MOCS2, PICALM, SIN3B, AC079447.1, RCC1L, BICC1, FLRT2, IAH1, FOXG1, NUP62,
SPTBN2, AGA, TXNRD3, SLC66A2, TSGA10, SCG5, SLITRK6, KAT2B, DGKH, ENSG00000269693, ROR2, C1QTNF1, TFG, FAM177A1, TMT1B, XK, ARL14EP, HDAC2, ANK3, FAM107B, UBAP2, ERF, PDSS2, SCLT1, MAL,
ARL4A, VPS13C, POMK, ASNS, PRDM16, MTUS2, TIGD1, ALCAM, KIF1B, SOX5, NBN, UBE2D4, PER3, CBFA2T2, DLG2, KLHL18, POLR2G, KLF8, KCND2, HCFC1, STAB1, ANAPC13, TBX3, ANKRD12, CPNE2,
ANO6, FZD8, PPM1K, COPS7B, HSD17B10, AGPAT3, VPS35L, ZNF853, PRR14L, XRCC1, POLR3C, RNF149, HEATR5A, ENSG00000196826, RNF14, WIPF1, CEP57L1, BUD13, TPST1, GOT2, USP51, DZIP1L, EXOSC9, SLC19A1, ERC2,
ENSG00000254692, ACTN2, ENSG00000254706, FBXO9, ADCY5, MLLT11, LPIN3, AGO1, USP4, HLA-DOA, ENSG00000284431, LRP4, EIF3C, SGIP1, APCDD1, FARP1, POSTN, ASPN, CISD3, FRZB, NKTR, ECD, SOX2, UGGT1, TBC1D2,
EIF3CL, ZBED1, RAP2B, PCDHA2, RFTN1, YBX3, LOXL4, SMAD7, ZNF182, PITPNM3, ASB7, EIF5A2, UVSSA, EP400, JOSD1, LDB3, CNTNAP4, SLC16A1, RHCE, TTF2, GTF2A2, ESAM, MRPS22, KATNA1, FBXO8,
ANOS1, PCDHB9, SNX4, FHOD3, TMEM214, GDPD5, UBA1, ME2, DBNL, ALDOC, SLC25A37, DGUOK, KCNV1, IGFBP5, PPFIBP1, NTNG1, SEH1L, ARHGAP23, BCL2L2-PABPN1, CENPI, BCAS1, EPS8, PITPNM2, ADAMTS15, ENSG00000288684,
CEBPA, CRB1, PEDS1, TNFAIP3, RNF115, FGF1, GUSB, SMAGP, PLEKHH1, MRPL40, MEX3A, SELENBP1, CENPS-CORT, TRPM7, IFT70A, GPR153, RCBTB1, PPP2CB, ITSN1, UBASH3B, ZNF14, AASDH, SRPX2, TBC1D9, SHISA7,
PTPRT, SNX7, SYN3, LIN7A, ANKRD6, TVP23C-CDRT4, CABYR, SEMA6D, RETSAT, PNMA2, ARHGAP30, TNFRSF10C, TOM1, PRR11, ENSG00000259522, GALNT18, ENSG00000288000, IFT38, NEK10, TAX1BP1, PRPS2, SUDS3, OSBPL6, DDX60, SHH,
LOC122539214, UTP6, TNFRSF12A, TYW1, EFNB1, PCDHGC5, ADCY2, NCAPD3, GPRIN1, POLR3D, TUG1, GALNT2, CDK19, SYNPR, CHTOP, ENSG00000286268, NPHP4, CADPS, CCDC80, BTF3L4, RING1, FBXW4, GRHL1, HEXIM1, PIGN,
LIPG, XYLT1, IFNAR2-IL10RB, PLP1, SRGAP3, LGALS8, LRRC4, KBTBD7, WBP11, MNS1, ZC3H7A, ELMOD1, PLIN5, CISD1, SPRYD7, SLC6A8, SMIM11, ASAP2, HILPDA, RNF128, PITPNC1, WSB1, TTN, RPL7L1, ARSG,
NAT16, CEND1, ABI3BP, BAIAP2, EPHA4, CCDC88A, IGHMBP2, ZNF354A, DCAF10, ENSG00000291302, DDX60L, CEP120, TRAF3IP2, EPOR, POM121C, RNASEH2B, CCN2, MAP3K7, GCAT, MYO10, CDC16, PPP1R9A, ENSG00000289697, BRINP3, UBE3A,
TMEM237, ENSG00000260914, STRN4, RAB28, CREB1, AFDN, ACSL3, GIMAP7, SYNE4, ENSG00000285953, TRAPPC10, FANCL, PCNX4, EDNRB, IFT27, ATXN7L1, CHST3, RBBP7, GPATCH2L, RBMS1, CDH8, PTHLH, ATG10, XIRP1, GABRA4,
ENSG00000288710, ANK2, TMEM132B, S100A1, HBEGF, DOCK4, ROBO1, PKHD1L1, CSMD1, WDR43, RBM48, CNOT7, MYO1F, MRTFA, COG6, WDR19, ADGRL2, HELZ, CADPS2, CSPP1, SMARCE1, ZBTB43, RHBDD1, KATNAL1, MYO9A,
CTH, LIMCH1, MYT1L, IL18R1, SLFN5, FGFBP3, XRCC4, ARHGEF10, LTV1, PAN3, GTF2B, F13A1, B4GALNT1, ADO, NDFIP1, OXCT1, COL1A1, FAT3, SLC38A11, NPY, GOLGA6L9, DCAF5, KDSR, CAMK2G, ENSG00000254553,
JPT2, PSMA1, MACIR, DEPDC1, PPP2R3A, SCN9A, ENSG00000267261, GET1, BBS5, IGFBP3, SEMA5A, NEIL3, ZBTB26, CRTAP, ZNF664, GAP43, PPHLN1, ZZEF1, NES, SEPTIN3, ATG3, NEK9, ATG14, TMEM221, GBE1,
LTBP2, STIM2, LRTM2, IL17RA, ATF6B, KIF14, ZNF25, RAP2C, PARD6G, CDC37, MED6, OPTN, TNPO3, RAB9B, ENSG00000285816, SYS1-DBNDD2, RBM25, CDK17, ENSG00000261147, MSANTD3-TMEFF1, MAPRE1, DBNDD2, RBM27-POU4F3, PRAG1, VMAC,
COL5A1, TRIM33, CCDC171, PRSS12, MTRF1L, AS3MT, PLXNA2, PDLIM1, OTUD7A, TTBK1, PALM, OXNAD1, ENSG00000284057, PLPPR4, GLB1, CSMD2, H4C8, GMPR2, SLAIN1, LRRC69, H2BC14, FBXO5, ORC2, DDX42, DIPK2B,
HNRNPUL2, MIMS1, CNTN4, PCDHGA7, PRRG1, PLK4, PTPRZ1, MYEF2, CZIB, C12orf43, TRMT1L, RFC1, BCL6, FOXO3, MCF2L2, FAM114A2, SYT4, WDR35, FZD1, SH3BGRL2, KIZ, TAGLN, WASHC4, VPS29, CMYA5,
EEIG1, IRF1, USF3, SMIM10L3, ENSG00000267318, DPYSL3, COPG2, SGSM2, MCC, ENSG00000288894, ZNF8, RALGPS1, YAF2, NDUFS8, PLPPR3, ZNF17, MYO5B, TSKU, PCDHA1, DRP2, ATG4C, CLIP4, BRME1, FAM120B, HTR5A,
MIMS2, CHMP4B, LRRC57, ARHGAP32, PPM1F, CPAP, KCNG1, MAGEC1, ENSG00000286239, ZNF704, RMND5A, SLA, SLC22A23, WDR47, GPC4, ANKLE2, COL1A2, CDK5, ZNF35, NOTCH2NLC, ADAP2, LIMK1, ITGB5, PCDHB12, CADM4,
GABBR2, ARMCX5-GPRASP2, ACHE, PDCL, STRN, ZNF287, GLUD2, OTUD6B, DYNC2H1, GRK5, TMEM59L, ELF2, ENSG00000285589, ENSG00000264058, SNX25, DLG5, EMB, MLXIP, MAPK10, DYM, SYT2, TAMALIN, CFLAR, PGR, SP8,
PPP1R2B, SMG8, DTNB, ITCH, PCDHB2, HEPH, NRP1, E2F5, GPR27, KRT222, FOXP1, ITGA1, CHURC1-FNTB, ANKRD28, TENT2, KIAA0513, POLR3E, ARFIP1, P4HTM, CBLN4, BROX, NAMPT, ELAVL2, TM9SF2, ATP5MG,
ENSG00000255872, DMD, PIK3C2G, MAGI2, ABCG1, CUL7, KYAT1, SFN, SCG2, PDGFRB, POLE3, TPD52L2, SMPD1, PPM1E, HNRNPLL, LEF1, DHX40, CHRM1, TPM2, VEGFC, CDC7, ERVK3-1, NPAT, IMMT, PCDHA13,
MOB3A, MFSD6, CACNA1I, GLYCTK, LAMC2, PCDHGC3, CACNA2D1, ENSG00000267120, MAD2L2, ZFC3H1, ZNF418, ADAMTS12, AFTPH, CHCHD1, DCP1A, EIF4ENIF1, TOR1AIP2, LRBA, KCNJ3, WNT5A, ELL2, C8orf44-SGK3, METRNL, STON2, MON1A,
HIP1R, BBS7, TAFA1, GLRB, HOOK3, ECHDC2, MTMR6, IRX5, UBAC2, KLHL23, ZFP69, FJX1, RBM7, PPP1R13L, FYTTD1, COL21A1, TLK1, EMC6, ACYP1, CHST14, CLGN, TMEM242, ELAPOR2, INPP5F, STX1A,
ABRACL, RNF25, TJP3, IRX3, CASQ2, NTNG2, SYT16, GIT2, SLC16A7, CA8, ANAPC4, ACAP3, EIF3J, ZNF629, DEPDC1B, SCN1A, RBM12, BAALC, TLK2, NT5DC1, UBL3, ENSG00000268643, TMEM115, MAMDC2, ZNF426,
EPHA3, RIMS3, NEDD1, FAM131A, CDH11, POLE, DDR2, GRB7, PLS3, NCKAP1, BBS12, CDK13, GEMIN5, ELOVL5, TWSG1, PCDHB14, LRRC7, YPEL5, ZNF599, SDF2L1, VPS54, TESPA1, ABLIM3, DHX29, KLHL24,
PM20D2, NGF, ST6GALNAC3, ERAP1, CNTN1, HMOX1, HOXD1, CCNT2, PREX1, PDK3, CYP20A1, SRSF11, PARP6, MT3, NEB, DOP1B, ZNF75A, ERBB4, PVR, IGSF9B, UTP14C, ATXN7, RNF24, PYGB, SEMA4D
